Organism: Homo sapiens
Source: DisGeNET, all sources
Class: Neoplastic Process

Score below 0.1, mostly text-mined (7):
- MEN1 (menin 1)
- POMC (proopiomelanocortin)
- CDK2 (cyclin dependent kinase 2)
- CDKN2A (cyclin dependent kinase inhibitor 2A)
- EGFR (epidermal growth factor receptor)
- GHRH (growth hormone releasing hormone)
- TP53 (tumor protein p53)

Disease: Bronchial carcinoid
UMLS: C4013426
